Set: epidermis morphogenesis
Species: Homo sapiens
Database: Harmonizome dataset GO Biological Process Annotations 2015
Description: The process in which the anatomical structures of the epidermis are generated and organized. The epidermis is the outer epithelial layer of a plant or animal, it may be a single layer that produces an extracellular material (e.g. the cuticle of arthropods) or a complex stratified squamous epithelium, as in the case of many vertebrate species. (Gene Ontology, GO_0048730)
Link: http://amigo.geneontology.org/amigo/term/GO:0048730
Set type: biological process

Genes (7):
- SMARCA4 (SWI/SNF related BAF chromatin remodeling complex subunit ATPase 4)
- KLF4 (KLF transcription factor 4)
- TFAP2A (transcription factor AP-2 alpha)
- KLK14 (kallikrein related peptidase 14)
- FGFR2 (fibroblast growth factor receptor 2)
- WNT10A (Wnt family member 10A)
- PLOD3 (procollagen-lysine,2-oxoglutarate 5-dioxygenase 3)
